Organism: Homo sapiens
Source: Probes & Drugs

Targets (5):
- ABCB1 (ATP binding cassette subfamily B member 1): biochemical pActivity 5.51
- ABCG2 (ATP binding cassette subfamily G member 2 (JR blood group)): biochemical pActivity 5.39
- ALDH1A1 (aldehyde dehydrogenase 1 family member A1): biochemical pActivity 4.6
- HPGD (15-hydroxyprostaglandin dehydrogenase): biochemical pActivity 4.55
- RORC (RAR related orphan receptor C): biochemical pActivity 6.0

Compound: PD233969
